Organism: Homo sapiens
Source: Gene Ontology annotations
Aspect: cellular component
Evidence codes: IPI physical interaction

Genes annotated directly (1):
- S100A8 (S100 calcium binding protein A8): part of, IPI PMID:27251136

GO term: S100A8 complex
A protein complex composed of a S100A8 dimer and capable of binding to toll-like receptor 4 (TLR4).
Identifier: GO:1990661
Synonyms: S100A8 homodimer
Parent terms: is a protein-containing complex
